Organism: Rattus norvegicus
Source: miEAA, GO Annotations indirect mature

microRNAs (1):
rno-miR-182

microRNA set: positive regulation of transcription by RNA polymerase III (GO:0045945)
